# CD79A

Organism: Homo sapiens
Source: Enrichr library BioPlex 2017
Set type: proteins that physically interact with the named protein or belong to its complex
Resource: http://bioplex.hms.harvard.edu/

Genes (33):
DEGS1, MTPAP, METTL15, NSUN3, SPG7, NEK4, SLC2A8, SLC10A7, PEX16, MTG2, HARS2, SLC25A30, TUBB3, DDX19B, PEX6, UFSP2, TYK2, BDH1, NME4, TUBA4A, ATP23, NOCT, CDYL, RPL23, GTPBP6,
TTC28, BCAM, TUBB8, PTPMT1, SLC26A6, USP30, ABHD18, MICU1
